Phenotype: anterior dorsocentral bristle
Species: Drosophila melanogaster
Database: FlyBase phenotype annotations (phenotypic class, or the anatomical structure affected)
Description: Anterior-most of the two dorsocentral bristles.
Identifier: FBbt:00004307
Synonyms: aDC
Parent terms: is a dorsocentral bristle

Genes whose perturbation gives this phenotype (13):
- ac (achaete): ac<sbm> PMID:16084506; ac<1> PMID:18689881; ac<3> PMID:16084506
- Bx (Beadex): Bx<hdp185-1> PMID:18689881; Bx<hdp67-2> PMID:18689881; Bx<hdp48-1> PMID:18689881; 1 more
- Arp3 (Actin-related protein 3): Arp3<EP3640> (pharate adult stage) PMID:11854308
- Brd (Bearded): Brd<mut123+GYmut> PMID:9428421
- CtBP (C-terminal Binding Protein): CtBP<03463> (pharate adult stage, increased number) PMID:18992810; CtBP<87De-10> (adult stage, somatic clone, increased number) PMID:18992810; CtBP<87De-10> (adult stage, somatic clone) PMID:18992810
- dally (division abnormally delayed): dally<gem> PMID:17055473; dally<gem> (absent) PMID:38072044; dally<06464> PMID:11437449
- Arpc1 (Actin-related protein 2/3 complex, subunit 1): Arpc1<Q25st> (somatic clone) PMID:11854308
- sv (shaven): sv<6> PMID:10207150; sv<de> PMID:10207150
- Hsp83 (Heat shock protein 83): Hsp83<9J1> PMID:16183907
- sc (scute): sc<M6> PMID:14704182; sc<M6> PMID:7649474; sc<3B> PMID:2558282; 3 more
- wg (wingless): wg<Sp-1> PMID:9753676; wg<Sp-1> PMID:9187086; wg<S84> PMID:9187086; 4 more
- H (Hairless): H<11>; H<6>
- pnr (pannier): pnr<D4> PMID:7916679; pnr<VX4> PMID:7916679; pnr<D3> PMID:7916679; 4 more
